resistance to chemicals: increased (arsenite ion)
Saccharomyces cerevisiae S288C, Saccharomyces Genome Database phenotype annotations

Parent terms: is a resistance to chemicals: increased

Genes whose perturbation gives this phenotype (4):
- ART10 (Art10p): overexpression, classical genetics PMID:21139346
- FAP7 (nucleoside-triphosphatase): overexpression, classical genetics PMID:21139346
- MIG3 (Mig3p): overexpression, classical genetics PMID:21139346
- TMA19 (Tma19p): overexpression, classical genetics PMID:21139346
